Organism: Homo sapiens
Source: Human Phenotype Ontology gene annotations

Genes with this phenotype in their diseases (3):
- ABCA3 (ATP binding cassette subfamily A member 3): interstitial lung disease due to ABCA3 deficiency (OMIM:610921, 1/11)
- ASAH1 (N-acylsphingosine amidohydrolase 1): Farber disease (ORPHA:333, occasional)
- COL3A1 (collagen type III alpha 1 chain): autosomal dominant Ehlers-Danlos syndrome, vascular type (OMIM:130050, 1/1)

Phenotype: Nodular pattern on pulmonary HRCT
A nodular pattern is characterized on pulmonary high-resolution computed tomography by the presence of numerous rounded opacities that range from 2 mm to 1 cm in diameter, with micronodules defined as smaller than 3 mm in diameter.
Identifier: HP:0025392
Parent terms: is a Pulmonary interstitial high-resolution computed tomography abnormality
